chondrodysplasia punctata
Rattus norvegicus, Alliance of Genome Resources disease annotations

A syndrome that is characterized by abnormal calcification of the epiphyses, causing stippling in radiography.

Identifier: DOID:2581
Synonyms: chondrodysplasia calcificans congenita; chondrodysplasia punctata congenita; chondrodysplasia punctata syndrome; chondrodystrophia calcificans congenita; dysplasia epiphysialis punctata; stippled epiphyses
Parent terms: is a monogenic disease; is a syndrome; is a osteochondrodysplasia
Child terms with annotated genes: X-linked chondrodysplasia punctata 1 (3); X-linked chondrodysplasia punctata 2 (2); rhizomelic chondrodysplasia punctata (5)
Evidence codes: IEA electronic annotation

Associated genes (3):
- Msmo1 (methylsterol monooxygenase 1): implicated via orthology, IEA based on msmo1 (Dre)
- Arsl (arylsulfatase L): implicated via orthology, IEA based on ARSL (Hsa)
- Ebp (EBP, cholestenol delta-isomerase): implicated via orthology, IEA based on EBP (Hsa)

Further genes annotated to more specific terms (7):
Pex7 Hdac6 Agps Far1 Gnpat Nsdhl Pex5
